# Hereditary macular coloboma

Organism: Homo sapiens
Source: DisGeNET, all sources
Class: Congenital Abnormality

Score 0.3 or more (5):
NMNAT1, PAX6, SALL2, FZD5, ABCB6

Score 0.1 to 0.3 (2):
PRPS1, CLDN19

Score below 0.1, mostly text-mined (4):
FZD4, DHX38, NOD2, LCA5

UMLS: C1852767
